Phenotype: cell cycle progression: arrested
Species: Candida albicans SC5314
Database: Candida Genome Database phenotype annotations
Description: Progression of cells through the mitotic cell cycle.

Genes whose perturbation gives this phenotype (7):
- ARF1 (Arf1p): null, homozygous diploid, classical genetics, many cells arrest at G2 phase PMID:29603662
- ASK1 (Ask1p): repressible, homozygous diploid, classical genetics, repressing conditions, mutant accumulates large budded cells after 4h of growth under nonpermissive conditions, prolonged i PMID:21571923
- CDC15 (serine/threonine protein kinase): repressible, heterozygous diploid, classical genetics PMID:29891974
- DAD2 (Dad2p): repressible, homozygous diploid, classical genetics, repressing conditions, mutant accumulates large budded cells after 4h of growth under nonpermissive conditions, prolonged i PMID:21571923
- DAM1 (Dam1p): repressible, homozygous diploid, classical genetics, repressing condition, mutant accumulates large budded cells after 4h of growth under nonpermissive conditions, prolonged i PMID:21571923
- DBF2 (serine/threonine-protein kinase): repressible, heterozygous diploid, classical genetics, cell cycle arrest after DNA replication PMID:19460099
- SPC19 (Spc19p): repressible, homozygous diploid, classical genetics, repressing conditions, mutant accumulates large budded cells after 4h of growth under nonpermissive conditions, prolonged i PMID:21571923
